Disease: retinitis pigmentosa 95
Species: Xenopus laevis
Database: Alliance of Genome Resources disease annotations
Description: A retinitis pigmentosa characterized by pale optic discs, attenuation of retinal vessels, and atrophy of the retinal pigment epithelium with bone-spicule pigmentation that has material basis in homozygous or compound heterozygous mutation in the RAX2 gene on chromosome 19p13.
Identifier: DOID:0061112
Synonyms: RP95
Parent terms: is a autosomal recessive disease; is a retinitis pigmentosa
Evidence codes: IEA electronic annotation

Associated genes (2):
- rax2.L (retina and anterior neural fold homeobox 2 L homeolog): implicated via orthology, IEA based on RAX2 (Hsa)
- rax2.S (retina and anterior neural fold homeobox 2 S homeolog): implicated via orthology, IEA based on RAX2 (Hsa)
